GTEx eQTL 2025
Organism: Homo sapiens
Source: Harmonizome
Significance values for all gene-SNP pairs testing likelihood that SNP affects gene expression

## chr8_42168875_T_C_b38
SNP on Chromosome 8 (Genotype Tissue Expression, rs7016041)
Genes: AP3M2

## chr19_9422780_C_CA_b38
SNP on Chromosome 19 (Genotype Tissue Expression, rs58394134)
Genes: ZNF266

## chr9_100357286_TCTTAC_T_b38
SNP on Chromosome 9 (Genotype Tissue Expression, rs36207853)
Genes: TEX10

## chr7_74915273_G_A_b38
SNP on Chromosome 7 (Genotype Tissue Expression, rs74760749)
Genes: GTF2IRD2B

## chr14_63204185_T_C_b38
SNP on Chromosome 14 (Genotype Tissue Expression, rs4902214)
Genes: RHOJ

## chr16_1325562_G_T_b38
SNP on Chromosome 16 (Genotype Tissue Expression, rs8050313)
Genes: UBE2I

## chr21_43769074_C_G_b38
SNP on Chromosome 21 (Genotype Tissue Expression, rs11089096)
Genes: CSTB

## chr22_37817095_T_C_b38
SNP on Chromosome 22 (Genotype Tissue Expression, rs2269617)
Genes: GALR3, GCAT

## chr17_68953957_C_T_b38
SNP on Chromosome 17 (Genotype Tissue Expression, rs4147949)
Genes: ABCA8

## chr3_99872794_T_C_b38
SNP on Chromosome 3 (Genotype Tissue Expression, rs793501)
Genes: FILIP1L

## chr12_75452009_G_A_b38
SNP on Chromosome 12 (Genotype Tissue Expression, rs7133490)
Genes: GLIPR1L2

## chr15_43315763_C_T_b38
SNP on Chromosome 15 (Genotype Tissue Expression, rs34657657)
Genes: TGM7

## chr6_36096259_G_A_b38
SNP on Chromosome 6 (Genotype Tissue Expression, rs851007)
Genes: MAPK13

## chr7_105705671_G_A_b38
SNP on Chromosome 7 (Genotype Tissue Expression, rs562850)
Genes: ATXN7L1

## chr12_63542385_G_C_b38
SNP on Chromosome 12 (Genotype Tissue Expression, rs77707921)
Genes: DPY19L2

## chr3_193576473_C_T_b38
SNP on Chromosome 3 (Genotype Tissue Expression, rs12489152)
Genes: ATP13A4

## chr3_41926401_C_A_b38
SNP on Chromosome 3 (Genotype Tissue Expression, rs1612124)
Genes: ULK4

## chr14_100338949_C_A_b38
SNP on Chromosome 14 (Genotype Tissue Expression, rs11624738)
Genes: WARS1

## chr6_5989705_A_G_b38
SNP on Chromosome 6 (Genotype Tissue Expression, rs6906850)
Genes: NRN1

## chr12_48919168_C_T_b38
SNP on Chromosome 12 (Genotype Tissue Expression, rs10783295)
Genes: DRC2

## chr15_45632783_T_C_b38
SNP on Chromosome 15 (Genotype Tissue Expression, rs2733246)
Genes: SQOR

## chr7_116503608_C_A_b38
SNP on Chromosome 7 (Genotype Tissue Expression, rs10233003)
Genes: CAV2

## chr2_64988655_G_A_b38
SNP on Chromosome 2 (Genotype Tissue Expression, rs7605525)
Genes: SLC1A4

## chr16_1840564_GAC_G_b38
SNP on Chromosome 16 (Genotype Tissue Expression, rs79990204)
Genes: FAHD1

## chr16_58703504_CTT_C_b38
SNP on Chromosome 16 (Genotype Tissue Expression, rs57078705)
Genes: SLC38A7

## chr18_12080047_C_G_b38
SNP on Chromosome 18 (Genotype Tissue Expression, rs11663425)
Genes: ANKRD62

## chr1_209656703_G_A_b38
SNP on Chromosome 1 (Genotype Tissue Expression, rs12024719)
Genes: G0S2

## chr5_75698988_G_A_b38
SNP on Chromosome 5 (Genotype Tissue Expression, rs377291389)
Genes: POC5

## chr3_33468434_A_G_b38
SNP on Chromosome 3 (Genotype Tissue Expression, rs68145614)
Genes: UBP1

## chr6_56964142_A_G_b38
SNP on Chromosome 6 (Genotype Tissue Expression, rs6925107)
Genes: BEND6

